Organism: Homo sapiens
Source: ChEA3 tissue library, osteoblast
Content: genes co-expressed with the factor in samples of this tissue

Co-expressed genes (300):
NSD3, KIAA0753, SLC25A36, ZFP90, BICRAL, BMPR2, ZNF334, KIAA0232, CCNT2, ZNF84, SOS1, DMTF1, ZNF248, POGZ, IQSEC1, FYRD1, ZNF182, RALGAPB, SP1, SH3YL1, FBXO11, AKAP11, ZNF354C, MARF1, CLCN3,
ZNF404, PTPN21, GTF2I, NAPEPLD, NR2C2, ADNP, MYSM1, SYT11, ZBTB14, SPIN3, RBM33, MTX3, ZNF135, BMI1, ELP1, GLG1, ARHGEF37, CEP290, SKI, CCDC39, DNAJC27, HGSNAT, LATS1, ZFP28, KMT2A,
ZNF577, POLI, ZNF10, CASD1, ATF7, ARHGAP32, TMED10, ZNF441, SH3BP5, ZNF418, OGA, RBM26, THNSL1, FOXJ3, CFAP44, FKTN, FAM20B, XPOT, SGCB, TUBE1, ZNF655, MSANTD2, MARCHF6, ZKSCAN8, ZBED5,
SLC35A1, JAM3, MAP3K2, RCOR3, GPCPD1, ZNF337, TARBP1, PPM1A, TMX3, GOLGA1, ABCB6, UBTD2, TEAD1, ZNF300, ZNF25, NKTR, RIMKLB, RNF139, ZNF518A, NIPBL, RP11-295P9.13, RFX7, BAG5, ZFP3, BRD10,
AHNAK, RNPC3, TSTD2, ZMYND11, PAXBP1, ATRN, GPATCH8, TCEA1, CMTR2, KLHDC10, INSIG2, VPS36, RP11-30L15.4, ZNF770, TMEM260, OTUD4, HCFC2, MAP9, VAMP4, ZNF449, CGGBP1, FPGT, PGAP1, CROT, CLIP1,
ZNF594, USP48, DISP1, SOS2, TIA1, TM9SF2, KRIT1, TRMT13, UBXN2B, ZNF12, SAXO4, TAS2R5, LPGAT1, IFT80, UBXN4, CRYGS, SIK3, TRAPPC11, PREPL, AMY2B, KMT2E, ETAA1, PJVK, LANCL1, PPP2R5E,
WIPF2, PDE8B, SEL1L, CLSTN1, OCLM, ZNF558, C6orf89, SESN3, RNF146, EIF4G3, SLC23A2, TSSK4, UBN2, DCAF5, NBPF12, PAFAH1B1, RAPGEF2, ELMOD2, RAD17, PPP4R1L, ZBTB11, RNF38, SRSF11, ZNF615, FBN1,
USP25, CXXC5, HCG9P5, FAN1, C2CD5, MMGT1, LMLN, FAM168A, RAB39B, MRPS31P5, ZNF607, LRP11, ODR4, ZC2HC1A, ARHGEF10, CEP126, NAALADL2, INTS3, SLC38A2, ZBTB26, IDS, ZNF662, CCPG1, MIA3, SIPA1L1,
FNBP4, ZNF112, IFNAR1, SENP6, ZBED3, CCDC191, DSTNP1, ZBTB1, UHRF2, ANO8, RBM5, BRAF, FBXL17, LMBRD2, DCUN1D4, PKN2, ABCA2, KLF3, WDR35, IARS2, ZNF181, SON, REV1, MMAA, KLHL12,
KANSL3, EP300, NFE2L1, NHLRC3, HSPG2, TAF1, SAXO6, RBMS1, ITFG1, ALDH1L2, PSAT1, GABPA, ZDHHC17, TM9SF3, WNK1, GPR107, ZSCAN26, TMEM131, DPY19L4, ZNF623, SPOPL, ZKSCAN1, CRMP1, LMBRD1, TTC13,
ZNF224, RBFOX2, BTAF1, N4BP1, GLT8D1, CAMSAP2, C21orf140, RP11-266K4.1, PTAR1, SSPN, RNF170, TRPA1, ZNF318, ZKSCAN8P1, KLRA1P, ICE1, PIP4K2B, ZDHHC21, FAR1, CTD-2623N2.3, MBTPS2, NR3C1, ZFP1, GTF2A1, RHBDD1,
TGOLN2, FAM8A1, RBM39, GORAB, PRPF39, CRIPAK, ARL6, VDAC1P8, YTHDC2, CASK, DDX17, ATP11A, TNKS, GON4L, PUM2, MTMR11, FHIP1B, FEZ1, RNF103, PLEKHA8, DCAF17, PDCD6IP, ZNF621, CCDC80, ZNF501

Transcription factor: ZFP62 (ZFP62 zinc finger protein)
